Organism: Canis lupus familiaris
Source: Gene Ontology annotations
Aspect: biological process
Evidence codes: IEA electronic annotation

Genes annotated directly (3):
- POLR2A (RNA polymerase II subunit A): involved in, IEA
- POLR2B (RNA polymerase II subunit B): involved in, IEA
- TERT (telomerase reverse transcriptase): involved in, IEA

GO term: RNA-templated transcription
The synthesis of an RNA transcript from an RNA template.
Identifier: GO:0001172
Synonyms: transcription, RNA-dependent; transcription, RNA-templated
Parent terms: is a RNA biosynthetic process; part of gene expression
Child terms with annotated genes: siRNA transcription (1)
